Organism: Homo sapiens
Source: Enrichr library Jensen COMPARTMENTS
Set type: proteins located in a subcellular compartment
Resource: http://compartments.jensenlab.org/

Genes (246):
ACD, ACTA1, ACVR1B, ACVR1C, ACVR2A, ACVR2B, ADCYAP1, ADCYAP1R1, ADIPOQ, AKT1, ALB, AMER1, AMFR, AMH, ANO5, ANOS1, APOA1, APOB, AR, AREG, ATP5F1C, BMP15, BMP6, BMPR1A, BMPR1B,
BMPR2, BRD2, BRDT, C1orf56, CAAP1, CARTPT, CASP3, CBARP, CCAT1, CCRL2, CCT6A, CDYL, CGA, CGB3, CGB7, CGB8, CHD7, CHGA, CIAO3, CLDN11, CLSTN3, COG2, CREB1, CREM, CRH,
CRP, CSH1, CSH2, CSN1S1, CYP11A1, CYP11B1, CYP17A1, CYP19A1, CYP21A2, DAZ1, DAZL, DBT, DDIT4L, DENND1A, DES, DHRSX, DSG4, DSPP, DUSP6, E2F8, EBF2, EBF3, EDN2, EGF, EGR1,
ESPN, ESR1, ESR2, ESX1, FBXO8, FGA, FGF17, FGF2, FGF8, FGFR1, FHL2, FLRT3, FMR1, FOXL2, FOXN1, FOXO1, FSHB, FSHR, FST, GAST, GATA2, GCFC2, GCG, GDF9, GH1,
GH2, GHR, GHRH, GHRL, GJA1, GMPPB, GNRH1, GNRH2, GNRHR, GNRHR2, HCG24, HESX1, HNRNPDL, HS6ST1, HSD17B1, HSD17B3, HSD3B1, IGF1, IGF2, IGFBP1, IGFBP2, IGFBP3, IGFBP4, IGFBP5, IGSF1,
IL17RD, IL1A, INHA, INHBA, INHBB, INS, INSL3, ITIH2, KISS1, KISS1R, KIT, KITLG, KLK3, LEP, LHB, LHCGR, LHX3, LHX4, LIMS2, LPA, LRP5, MAMLD1, MAP3K7, MAPK3, MCM8,
MCM9, MKRN3, NANOS2, NMS, NMU, NPL, NPS, NPY, NR0B1, NR5A1, NRIR, NSUN2, NTS, NUDT10, OCLN, ONECUT3, OPRL1, OXT, PAK4, PDYN, PGF, PGR, PHF20, PIGG, PIGM,
PITX1, PLAT, PLCD1, PLCXD1, POLR3A, POMC, POU1F1, POU5F1, PPRC1, PRKCQ, PRKCSH, PRL, PRLR, PRM1, PROK2, PROKR2, PROP1, PRSS27, PTMA, QRFP, QRFPR, RB1, RHCG, RMRP, SAMHD1,
SCG2, SCG5, SEM1, SERPINC1, SERPINE1, SHBG, SHD, SLC43A2, SMAD2, SMAD3, SPATA2, SPRY3, SPRY4, SRY, SST, STAR, STH, SULT2A1, TAC3, TACR3, TCEAL5, TF, TGFB1, TGIF2LX, THADA,
THOP1, TNF, TNFAIP6, TP53, TRAPPC11, TRARG1, TRH, TRIM37, TRPC6, TRPC7, TSHB, TSHR, TSHZ1, TTC29, VCL, VEGFA, VNN1, ZFHX3, ZNF322, ZNF33B, ZP3

Gene list: Pituitary gonadotropin complex
